# PMC6547541-13059 2019 1713 MOESM2 ESM.xlsx-PageRank DN-Unnamed 75

Organism: Homo sapiens
Source: Enrichr library Rummagene signatures
Set type: gene sets mined from supplementary tables of open-access papers
Resource: https://rummagene.com/

Labelled down (41):
- SNRNP70 (small nuclear ribonucleoprotein U1 subunit 70)
- PTPA (protein phosphatase 2 phosphatase activator)
- MTA1 (metastasis associated 1)
- MTA2 (metastasis associated 1 family member 2)
- PTK2B (protein tyrosine kinase 2 beta)
- TOP1 (DNA topoisomerase I)
- BUD23 (BUD23 rRNA methyltransferase and ribosome maturation factor)
- ITGA6 (integrin subunit alpha 6)
- SIRT6 (sirtuin 6)
- SMARCD3 (SWI/SNF related BAF chromatin remodeling complex subunit D3)
- TRADD (TNFRSF1A associated via death domain)
- SMAD6 (SMAD family member 6)
- TCF7L1 (transcription factor 7 like 1)
- SLC9A1 (solute carrier family 9 member A1)
- RLIM (ring finger protein, LIM domain interacting)
- SATB1 (SATB homeobox 1)
- RPS2 (ribosomal protein S2)
- SOX8 (SRY-box transcription factor 8)
- PSMB10 (proteasome 20S subunit beta 10)
- SUB1 (SUB1 regulator of transcription)
- ORC1 (origin recognition complex subunit 1)
- PTPN22 (protein tyrosine phosphatase non-receptor type 22)
- YAP1 (Yes1 associated transcriptional regulator)
- REL (REL proto-oncogene, NF-kB subunit)
- TFAM (transcription factor A, mitochondrial)
- KLF6 (KLF transcription factor 6)
- LGR4 (leucine rich repeat containing G protein-coupled receptor 4)
- STK16 (serine/threonine kinase 16)
- ZNF362 (zinc finger protein 362)
- TAF11 (TATA-box binding protein associated factor 11)
- SORBS3 (sorbin and SH3 domain containing 3)
- ZNF667 (zinc finger protein 667)
- ZNF704 (zinc finger protein 704)
- SMARCB1 (SWI/SNF related BAF chromatin remodeling complex subunit B1)
- TEAD4 (TEA domain transcription factor 4)
- SMAD1 (SMAD family member 1)
- P2RY1 (purinergic receptor P2Y1)
- RPL39 (ribosomal protein L39)
- STAT1 (signal transducer and activator of transcription 1)
- STRAP (serine/threonine kinase receptor associated protein)
- PROX1 (prospero homeobox 1)

Study: PMC6547541
